protein dimerization activity (GO:0046983)
Mus musculus, miEAA, GO Annotations indirect mature

microRNAs (67):
- mmu-miR-344f-3p
- mmu-miR-466l-5p
- mmu-miR-30e-5p
- mmu-miR-181a-5p
- mmu-miR-124-3p
- mmu-miR-34b-5p
- mmu-miR-374b-5p
- mmu-let-7e-5p
- mmu-miR-29a-3p
- mmu-miR-29a-5p
- mmu-miR-466n-5p
- mmu-miR-125b-5p
- mmu-miR-29c-3p
- mmu-miR-541-5p
- mmu-miR-340-5p
- mmu-miR-466k
- mmu-let-7b-5p
- mmu-miR-767
- mmu-miR-369-3p
- mmu-miR-140-5p
- mmu-miR-466m-5p
- mmu-miR-466h-5p
- mmu-miR-93-5p
- mmu-miR-677-5p
- mmu-miR-499-5p
- mmu-miR-27a-3p
- mmu-miR-16-5p
- mmu-miR-1199-5p
- mmu-miR-3089-5p
- mmu-miR-466l-3p
- mmu-miR-669m-5p
- mmu-miR-1954
- mmu-miR-544-3p
- mmu-miR-208b-3p
- mmu-miR-374c-5p
- mmu-miR-466d-5p
- mmu-miR-29b-3p
- mmu-miR-122-5p
- mmu-miR-155-3p
- mmu-miR-344e-3p
- mmu-miR-106b-5p
- mmu-miR-466j
- mmu-miR-376b-3p
- mmu-miR-125a-5p
- mmu-miR-106a-5p
- mmu-miR-466f-5p
- mmu-miR-466i-5p
- mmu-miR-135a-5p
- mmu-miR-669d-5p
- mmu-miR-344d-3p
- mmu-miR-425-5p
- mmu-miR-466f
- mmu-miR-1251-5p
- mmu-miR-1195
- mmu-miR-223-3p
- mmu-miR-208a-3p
- mmu-miR-511-3p
- mmu-miR-24-3p
- mmu-miR-136-5p
- mmu-miR-17-5p
- mmu-miR-467h
- mmu-miR-200b-3p
- mmu-miR-3102-3p
- mmu-miR-410-3p
- mmu-miR-15a-5p
- mmu-miR-20a-5p
- mmu-miR-467e-5p
